Organism: Caenorhabditis elegans
Source: Gene Ontology annotations
Aspect: biological process
Evidence codes: IMP mutant phenotype

Genes annotated directly (1):
- rab-11.1 (Ras-related protein rab-11.1): involved in, IMP PMID:11378383

GO term: membrane addition at site of mitotic cytokinesis
A mitotic cell cycle process involved in the net addition of membrane at the site of cytokinesis; includes vesicle recruitment and fusion, local lipid synthesis and insertion.
Identifier: GO:0061796
Parent terms: is a membrane addition at site of cytokinesis; is a mitotic cytokinetic process
